Gene set: dync2h1
Species: Homo sapiens
Database: Harmonizome dataset GeneRIF Biological Term Annotations
Description: dynein, cytoplasmic 2, heavy chain 1. This gene encodes a large cytoplasmic dynein protein that is involved in retrograde transport in the cilium and has a role in intraflagellar transport, a process required for ciliary/flagellar assembly. Mutations in this gene cause a heterogeneous spectrum of conditions related to altered primary cilium function and often involve polydactyly, abnormal skeletogenesis, and polycystic kidneys. Alternative splicing results in multiple transcript variants encoding distinct proteins. [provided by RefSeq, Jan 2010] (NCBI Entrez Gene Database, 79659)
Set type: biological term
Association: gene-biological term associations from literature-supported statements describing functions of genes
Measurement: association by literature curation

Genes (2):
- NEK1 (NIMA related kinase 1)
- DYNC2H1 (dynein cytoplasmic 2 heavy chain 1)
